Organism: Xenopus laevis
Source: Alliance of Genome Resources disease annotations
Evidence codes: IEA electronic annotation

Associated genes (2):
- kif5a.L (kinesin family member 5A L homeolog): implicated via orthology, IEA based on KIF5A (Hsa)
- kif5a.S (kinesin family member 5A S homeolog): implicated via orthology, IEA based on KIF5A (Hsa)

Disease: hereditary spastic paraplegia 10
A hereditary spastic paraplegia that has material basis in mutation in the KIF5A gene on chromosome 12q13.
Identifier: DOID:0110763
Synonyms: autosomal dominant spastic paraplegia 10; autosomal dominant spastic paraplegia type 10; spastic paraplegia 10 with or without peripheral neuropathy; SPG10
Parent terms: is a autosomal dominant disease; is a hereditary spastic paraplegia
